hereditary lymphedema IA
Rattus norvegicus, Alliance of Genome Resources disease annotations

A hereditary lymphedema characterized by autosomal dominant inheritance that has material basis in mutation in the FLT4 gene on chromosome 5q35.

Identifier: DOID:0070210
Synonyms: early-onset primary congenital lymphedema; hereditary lymphedema type I; LMPH1A; LMPHM1; LYMPHATIC MALFORMATION 1; MILROY DISEASE LYMPHEDEMA
Parent terms: is a hereditary lymphedema; is a autosomal dominant disease
Evidence codes: IEA electronic annotation

Associated genes (1):
- Flt4 (Fms related receptor tyrosine kinase 4): implicated via orthology, IEA based on FLT4 (Hsa)
